Organism: Saccharomyces cerevisiae S288C
Source: Gene Ontology annotations
Aspect: cellular component
Evidence codes: IMP mutant phenotype

Genes annotated directly (1):
- SAC1 (phosphatidylinositol-3-phosphatase SAC1): located in, IMP PMID:32269127

GO term: host cell viral assembly compartment
A membrane-bounded compartment that forms in the cytoplasm of the host cell, in which virus assembly takes place.
Identifier: GO:0072517
Synonyms: host cell virion assembly compartment; viral assembly compartment; virion assembly compartment
Parent terms: is a host intracellular membrane-bounded organelle; is a cytoplasmic viral factory
